Organism: Schizosaccharomyces pombe
Source: Gene Ontology annotations
Aspect: biological process
Evidence codes: EXP inferred from experiment; IBA biological aspect of ancestor; IC inferred by curator; IDA direct assay; IEA electronic annotation; IMP mutant phenotype; ISS sequence or structural similarity

Genes annotated directly (13):
- apn2 (DNA-(apurinic or apyrimidinic site) lyase APN2): involved in, EXP PMID:24559510; IBA
- cdc17 (ATP-dependent DNA replication ligase Cdc17): involved in, ISS
- mag1 (DNA-3-methyladenine glycosylase Mag1): involved in, IEA
- myh1 (DNA adenine glycosylase Myh1): involved in, EXP PMID:24559510; IEA; IBA
- nth1 (DNA endonuclease III): involved in, IDA PMID:8811082; IEA
- pnk1 (DNA kinase/phosphatase Pnk1): involved in, IMP PMID:22748672; IBA
- pol4 (DNA polymerase X family): involved in, IC PMID:16120966
- rad2 (FEN-1 endonuclease Rad2): involved in, IDA PMID:10908351; IEA
- rhp14: involved in, IBA
- ssb3 (DNA replication factor A subunit Ssb3): involved in, IBA
- tdp1 (tyrosyl-DNA phosphodiesterase 1): involved in, IMP PMID:22084197
- ung1 (uracil-DNA N-glycosylase Ung1): involved in, IMP PMID:12810074; IEA
- uve1 (endonuclease Uve1): involved in, IMP PMID:14599746; IBA

Shown not to apply (1):
mag2

Further genes annotated to more specific terms (4):
cdc20, cdc6, mag2, thp1

GO term: base-excision repair
In base excision repair, an altered base is removed by a DNA glycosylase enzyme, followed by excision of the resulting sugar phosphate. The small gap left in the DNA helix is filled in by the sequential action of DNA polymerase and DNA ligase.
Identifier: GO:0006284
Synonyms: BER
Parent terms: is a DNA repair
Child terms with annotated genes: base-excision repair, AP site formation (6); base-excision repair, gap-filling (2)
